Term: reticulocyte
Species: Mus musculus
Database: TISSUES (Jensen lab), knowledge channel; confidence from 1 to 5
Description: An immature red blood cell that appears especially during regeneration of lost blood and has a fine basophilic reticulum formed of ribosomal remains.
Identifier: BTO:0001173
Parent terms: is a erythrocyte; is a marrow cell
Aspect: BrendaTissueOBO

Genes annotated directly (1):
- Ube2o (ubiquitin-conjugating enzyme E2O): confidence 4, UniProtKB-RC
